# receptor ligand activity

Organism: Dictyostelium discoideum
Source: Gene Ontology annotations
Aspect: molecular function
Evidence codes: IDA direct assay

The activity of a gene product that interacts with a receptor to effect a change in the activity of the receptor. Ligands may be produced by the same cell that expresses the receptor. Ligands may also be expressed at the plasma membrane of an adjacent cell (e.g. Notch ligands) or be secreted and diffuse extracellularly from their point of origin to the receiving cell (e.g. interleukins).

Genes annotated directly (1):
- tgrC1 (IPT/TIG domain-containing protein): enables, IDA (has input tgrB1; part of socially cooperative development) PMID:29038229

Further genes annotated to more specific terms (5):
- psiA (PA14 domain-containing protein)
- pakD (PAKA subfamily protein kinase)
- aprA (PhoPQ-activated pathogenicity-related protein)
- carA-1 (G-protein-coupled receptor)
- carA-2 (G-protein-coupled receptor)

Identifier: GO:0048018
Synonyms: signaling receptor ligand activity
Parent terms: is a signaling receptor activator activity
Child terms with annotated genes: growth factor activity (1); chemorepellent activity (2); pathogen-derived receptor ligand activity (2)
